# nuclear microtubule

Organism: Mus musculus
Source: Gene Ontology annotations
Aspect: cellular component
Evidence codes: IBA biological aspect of ancestor

Any microtubule in the nucleus of a cell.

Genes annotated directly (1):
- Haus8 (4HAUS augmin-like complex, subunit 8): is active in, IBA

Identifier: GO:0005880
Parent terms: is a microtubule; part of nucleus
